# CG11617 (uncharacterized protein)

Organism: Drosophila melanogaster
Source: GTRD 18.06
Method: at least one ChIP-seq meta-cluster of the factor in the promoter, -1000 to +100 bp from the transcription start site

Bound genes (582):
SAK CG2004 CG2201 CG1227 snoRNA:Psi28S-2949 Gnpat lncRNA:CR43148 ttv CG18278 corolla Irk3 CG17292 Sfxn2 CG9004 ETHR CG6204 HP1b CG11710 heca lin-52 plu CG5707 brk GstZ2 CG31075
dpr20 CG6415 cmb papi CG42571 PGS1 nebu GstE10 Irbp asRNA:CR46044 Syp ph-d CG13921 stops CG3744 CG11898 asRNA:CR46058 lncRNA:CR44755 Drip RpL5 lncRNA:CR44092 CG16956 CG3698 tzn moody
tty snoRNA:Or-CD11a Pax Usp30 wls Ns2 Irp-1A sff RpL12 mir-4981 Shrm CG3609 Nepl19 snoRNA:Me28S-G3255a CG31431 sub Dys Idgf3 Lip4 Gapdh2 betaTub97EF CG5757 gwl Fs capu
CG6785 CG3552 dbr Dus2 CG13248 lncRNA:CR45119 CG5910 Mkk4 CG15390 CG8067 CG8004 RpL30 RpS28b lncRNA:CR43431 Btk mrt SsRbeta PGRP-LF CG15506 gro Gpdh1 CG7720 CG8908 Tmf ZnT63C
CG10435 CG14820 HPS1 CG5819 CG11089 tRNA:Asp-GTC-1-6 CG13204 cnn larp Src64B PGRP-LB CG8187 Cdk12 Polr3E elB sloth1 CG10444 Smg5 app CG8372 CG31808 CG17726 CG15117 GstD1 CG5335
lncRNA:CR44618 bt Gcn5 ver E(spl)m3-HLH CalpB DhpD Hers Moe CG17036 RpL13 Ugt301D1 Hexo2 CG5439 NELF-B CG43293 Adk2 Cow CG3348 Pex11ab Lmpt CG1142 mask MFS10 Top1
Lkb1 Rdh1 Uhg4 CG4658 CG7148 p38b FBgn0019643 mRpS10 Setx CG5888 CG12992 l(1)G0196 Sema5c CG1246 Bulli Dus3 Dtwd2 CG10931 CG42337 Dll CG32369 CenG1A RpS3A CG7506 CG5846
CG5131 loco Ugt35B1 Lpin Pgm1 Gmppb scaRNA:MeU5-C46 tai Blos3 Nopp140 lncRNA:CR31044 dnc nuf GstT4 Vha36-1 CG1792 mRpL41 sloth2 CG9471 GstE1 AP-1sigma dally Argl RpL27A Mon1
Prp39 asRNA:CR43964 APP-BP1 CG1785 CG2921 CG6726 goe lncRNA:CR44723 CG12194 glob1 CG5697 RpL17 snoRNA:Me28S-A2113 Pk34A snoRNA:Me28S-A774b Rhp asRNA:CR45341 ppk16 Mf CG34056 eIF6 Cip4 CG18480 CG2698 Msp300
Trim9 CG6966 Oat cnc CG15529 Grx1 snoRNA:Or-CD11b Spase22-23 lncRNA:CR44713 MED17 FBgn0050456 nej CG11788 CG7668 CG10584 vib csw Eogt snoRNA:Psi18S-176 Ets21C Reg-5 fkh Coq3 Mcm2 CG5096
FBgn0086031 CG10226 aurB CG14100 CG4049 CG7246 yin snoRNA:Or-CD11c Fbxl4 Kmn2 CG9588 scat lncRNA:CR43126 CG11110 CG13516 lncRNA:CR31840 Mnat9 bnl CG32195 CG11892 tst CG2200 CG32024 CG44001 Glyp
CG42784 Dref CG13501 EMC6 CG33099 l(1)G0320 CAH3 lncRNA:CR46220 FBgn0040813 mRpL23 fry CG13840 Pbp95 FucTB Lamtor3 Sfmbt Rrp1 RpS18 edl subdued Sfp26Ad InR TRAM CG3909 CG8547
CG31174 Dim1 ND-24 lncRNA:CR42794 snRNP-U1-C GlcT Idgf2 fliI SMC6 lncRNA:CR34335 Cyp6a20 numb asRNA:CR44512 CG6656 CG7943 Rab40 CG13312 CG31650 Stam lncRNA:CR32660 Boot Cyp6a9 Nmda1 gammaTub23C CG11857
CG17982 Fmo-1 Alp12 CG1635 CG11257 cm CG11151 CG13390 Tmem18 Adsl chif lncRNA:CR45418 Dh31-R CG5758 fbp CG12093 mRpS6 CG10147 RPA1 Atg2 Mef2 lncRNA:CR44733 CG32772 Best2 CG31381
pnt CG14762 CG3437 CG8079 CG12643 Six4 RyR AMPdeam CG5321 lncRNA:CR43493 wac eIF2Bbeta CG17110 CG18622 Fem-1 mtgo jp lncRNA:CR44544 CG33080 CG10804 RpL28 Actn lncRNA:CR44655 CG5958 CG33116
Hsp22 GluProRS Pdrg1 Gbs-76A CG6231 CG5098 ken CG43295 aru yps Toll-7 CG2930 Obp99b aos Keap1 Mal-A5 Ciao1 CG43121 MESR3 Hem ITP Pal1 brat CG2145 kappaTry
CG42258 ome swa Oatp33Eb CG1607 Ctf4 CG3376 lncRNA:CR44651 lncRNA:CR44895 DIP2 Syx4 Svil lncRNA:CR43644 Mgstl OtopLb amon snoRNA:291 Tob lncRNA:CR45954 RpL7A POSH Hr96 RpS10b Vha100-2 GCS2beta
Zasp52 snoRNA:Or-aca4 Jheh3 RhoGDI CG5421 Phyhd1 CG15771 RpL24 Piezo Wdr81 Pld3 Trp1 lncRNA:CR45588 conv RpS14b CG14968 CG14435 gukh RpL23A PNPase zf30C CG32085 CG8360 SP1173 CG7768
IntS9 CG13085 PIG-U CG42699 asRNA:CR43257 aph-1 sp3 CG1677 Adck5 CG17294 axed kuk Acbp1 Adck1 GlcAT-S Neurl4 CG16762 CG13566 Art3 CG43693 CG32512 Zip89B CG45413 CG34316 Irbp18
CG2059 FBgn0036999 tilB MEP-1 Corp Mical CG3253 CG46339 mbl Gs2 RpL32 CG10628 Phs mars CG10859 CG43850 dx Vinc Taf2 CG7110 mus301 AIF FBgn0260441 Hsp27 wdn
Best1 Pgant1 CG14207 ctrip Sdb Rgl Cirl Mec2 CR42875 pbl fws Timp Decay Rif1 MAPk-Ak2 GATAe rig CG2641 CG14615 snoRNA:Or-aca5 CG32100 CG18744 Ptpmeg2 CG43069 Srp72
for CG3987 cpo snoRNA:Me18S-C1831 jar Snx21 FBgn0259822 snoRNA:Me28S-A774a Ugalt shot CG9737 snoRNA:Irbp-a CG12321 CG5455 IleRS CG12155 D19B CG33514 mgr lncRNA:CR44805 SLIRP2 CG9008 CG10802 CG32485 CG44000
CG10068 DUBAI lncRNA:CR45433 CG14606 mRpS2 asRNA:CR45928 ppk11 btsz mamo mal CG7083 hdly CAP rdgC HP1D3csd CG13097 vih lncRNA:CR42657 Gprk2 eIF1 CG16721 Ca-Ma2d snoRNA:Psi28S-1232 CG5112 peg
Regnase-1 Tina-1 lncRNA:CR44814 CG10646 lncRNA:CR46006 Nepl20 px
